Organism: Danio rerio
Source: FishEnrichr library GO Biological Process GeneRIF Predicted zscore
Set type: genes predicted for the term from their co-expression with genes already linked to it

Genes (58):
aldh1l1, foxa2, agt, tfr2, cdo1, hnf1ba, erbb3b, sdc2, lrp5, elovl2, cyp1a, twsg1a, slco1d1, shbg, gcgra, met, f10, onecutl, leg1.1, bmp2a, esr2b, erbb3a, gamt, pllp, tnr,
dio1, myo1b, ar, igf2a, slc26a2, pgrmc1, igfbp2a, leg1.2, igfbp1a, nr5a2, hsd17b4, tm4sf4, gpx4a, apoa4b.1, furina, dio2, apoba, rbp4, hamp, cyp27b1, elovl5, cat, igf1, sod1, angptl3,
ihha, tm4sf5, tfa, cldn15lb, fgf19, kcng4b, slc16a7, cxcl11.8

Set: intrahepatic bile duct development (GO:0035622)
